Organism: Danio rerio
Source: FishEnrichr library WikiPathways 2018
Set type: genes taking part in a curated pathway

Genes (56):
ccna1 ccnb1 ccnd1 ccnd2a ccnd2b ccnd3 ccne1 ccne2 ccng2 ccnh cdc45 cdk2 cdk4 cdk6 cdk7 cdkn1a cdkn1bb cdkn1ca cdkn2 cdkn2c cdkn2d creb1a creb3l1 creb3l3l e2f1
e2f2 e2f3 e2f4 gadd45ab mcm2 mcm3 mcm4 mcm5 mcm6 mdm2 mnat1 mycb myt1a orc3 orc4 orc5 orc6 pcna pola2 pole prim1 prim2 rb1 rbl1 rpa1
rpa2 rpa3 tfdp1b tfdp2 tp53 wee1

Gene list: G1 to S cell cycle control WP445
